microRNA set: cholesterol biosynthetic process via 24,25-dihydrolanosterol (GO:0033488)
Species: Mus musculus
Database: miEAA, GO Annotations indirect mature

microRNAs (1):
mmu-miR-26a-5p
